CAPN3 (Homo sapiens): relations recorded in MSigDB transcription factor motif sets

CAPN3 has its expression controlled by ELF1; FOXQ1; GTF2A1; GTF2A2; MEF2A; RFX1; SPI1; SREBF1.